Set: Increased Locomotor Activity MP:0031391
Species: Mus musculus
Database: Enrichr library MGI Mammalian Phenotype Level 4 2024
Set type: genes associated with a phenotype
Resource: http://www.informatics.jax.org/

Genes (159):
Abca2, Abcg1, Abhd6, Adcyap1, Adcyap1r1, Adgrl3, Adipor2, Agpat1, Agt, Akt3, Apaf1, App, Arhgef10, ARMCX5-GPRASP2, Arx, Atp1a3, Atp6v1b2, Atrn, B3galt2, Bace1, Braf, Brinp1, Btbd9, Camk2a, Caskin1,
Cbl, Ccdc141, Ccdc92, Cers6, Chd7, Chrm1, Chrm4, Chrna2, Chrnb2, Clcn3, Clstn2, Cnr1, Cntnap2, Crebbp, Csmd1, Cttnbp2, Dcaf11, Ddr1, Dgkb, Disc1, Dlgap4, Drd3, Dtnbp1, Elfn1, En1,
Fgf14, Fmr1, Fosb, Fxr2, Gabbr1, Gabbr2, Gabra3, Gabra5, Gabrb3, Gabrg2, Gnal, Gnas, Gng8, Gria1, Gria2, Gria4, Grin1, Grin2b, Grk6, Grm2, Grpr, Gstm1, Hdac4, Hivep2, Htr1a,
Htt, Il33, Il6, Iqsec2, Kalrn, Kctd13, Kmt2d, L2hgdh, Ldlr, Lmtk3, Lrrc4b, Lrrc7, Lrrk2, Lsamp, Fez1, Maob, Mapk3, Mc2r, Mchr1, Miat, Mov10, Mplkip, Myt1l, Nexmif, Nlgn3,
Npc1, Nr4a2, Nsmf, Oxtr, Pcdh9, Pde11a, Per1, Phf8, Pitx3, Pkd2l2, Pnpla6, Ppfia3, Ppm1f, Prkar2b, Prrt2, Rbfox3, Rogdi, Ryr3, Scn1a, Scn2a, Sh3kbp1, Shank2, Shank3, Sik2, Slc12a6,
Slc13a5, Slc17a8, Slc25a12, Slc2a1, Slc6a1, Slc6a3, Slc9a6, Snap25, Snap91, Sorcs2, Src, Stx1a, Syngap1, Tacr1, Tafa1, Tbr1, Tcf4, Tmem35a, Tmod2, Tnc, Tor1a, Tuba1a, Tubg1, Ube3a, Unc5c,
Vrk3, Wdr3, Wdr45, Wfs1, Ywhaz, Zdhhc7, Zfp521, Zscan10, Zswim6
